Transcription factor: FOXR2 (forkhead box R2)
Species: Homo sapiens
Database: ChEA3 tissue library, cervix
Content: genes co-expressed with the factor in samples of this tissue

Co-expressed genes (300):
SRSF1P1, PRAMEF8, XTBD1P3, CTC-661I16.2, OR7E90P, RP11-27G13.5, RP11-767C6.1, RP11-5N11.1, OR7G1, RP11-5O23.1, DYNLL1P7, RP11-518K17.4, OR7E19P, GRAMD4P4, EI24P4, RP11-467M13.3, RP13-146A14.1, VENTXP5, RP11-335E8.1, KRT18P54, LCE2C, RP11-817O13.1, AC000362.1, RP11-697E23.1, OR7C2,
CRYBA4, RP11-1152B5.1, BRDTP1, GRPEL2P1, NDUFB2P1, RP3-344J20.3, RPP40P1, VN1R71P, OR2AL1P, PDLIM1P3, SUCLA2P2, SIAH1P1, TRAV38-2DV8, CTC-394G3.2, RP11-366M4.14, KRTAP10-2, AC000374.1, DEFA9P, USP17L24, USP17L25, USP17L26, RP11-182E14.1, GTF2IP3, DEFB130A, RP11-1236K1.1,
DUTP8, MSX2P1, OR8G1, KB-1592A4.16, RP5-984P4.1, CTD-2195M18.2, RP11-10A14.8, AC073091.2, HPRT1P3, AC006499.5, RP11-85L21.5, AC002523.1, NDUFA5P1, DEFA10P, OR8B2, RP11-728D14.6, NMNAT1P2, MTND1P4, AC080002.1, C1DP4, CDK2AP2P3, GU182351.6, RP11-270L13.1, RP4-614C10.4, RP11-278I4.1,
RP11-44K6.5, SLC22A12, AQP12A, RPL7AP69, RP11-99E15.3, ZCCHC13, AP000797.2, JKAMPP1, OR2V2, RP11-552J9.9, RP11-702F3.2, RP11-814M22.2, HSD17B7P1, ARF4P4, GTF3AP5, TCP11X2, RP11-14J7.7, RP11-275A14.1, SNX2P2, TRAV40, RP11-14J7.1, RP11-377H23.1, CNN3P1, OR51S1, PRAMEF5,
RP11-573C10.1, RP11-787P24.4, RP11-756G12.1, APOBEC1, DNM1P49, KB-288A10.19, LL22NC03-30E12.11, MBD3L2, MTATP6P18, OR10T1P, OR10X1, OR2AH1P, OR4D8P, OR51F3P, OR5G5P, RP11-289I10.3, RP11-478L17.1, RP11-68D16.1, SSU72L4, TAAR5, KRTAP12-1, OR4K2, OR51A1P, RP11-344L13.1, RP11-101E5.2,
RP11-427E4.1, AC006548.26, CCND3P2, HNRNPRP2, MTND1P18, OR1S1, OR2AP1, OR4K16P, OR5M10, OR8H3, RP11-274E7.1, RP11-294C11.8, RP13-977E11.1, TRMT112P7, UBE2V1P10, UBTFL2, RP11-5P18.11, SOCS5P1, OR10H5, AC018880.1, OR4A7P, MTND4P21, OR10AF1P, RP11-432M8.10, RP11-655M14.4,
OR7E8P, RP11-323A7.1, RP11-485C11.1, MTND2P33, ST6GALNAC2P1, MTND1P33, OR4A2P, RP13-177J6.3, SPPL2C, OR51A8P, AC006335.2, OR6C64P, OR7K1P, RP11-1037D22.1, RP11-285M22.2, AC004062.2, AC005255.6, BMP15, KRTAP9-9, OR2AJ1, OR2M1P, OR4D10, OR52S1P, OR52Z1, OR5AS1,
OR6Y1, REG1CP, RP11-1081L13.5, RP11-432M8.20, RP11-736K12.1, RP11-74D3.2, RPL7AP72, ABHD17AP9, AGGF1P4, AL050303.12, AP006288.1, BNIP3P6, CH17-184J24.5, CH17-60O17.4, EI24P1, ELL2P4, FAM218BP, FTLP16, GSTA12P, GZMOP, HNRNPDP2, JCHAINP1, IGLVIV-53, IL25, KIR3DL1,
KRTAP10-11, KRTAP8-1, MARK2P10, MRPL57P6, MS4A13, MTCO3P41, MTND4LP31, MTND4P18, NANOGP3, OR4A5, OR4A50P, OR4C13, OR4K5, OR4R2P, OR51N1P, OR52E1, OR5AK3P, OR5D17P, OR5I1, OR5M13P, OR9K2, RARRES2P3, RARRES2P7, RP1-21P18.1, RP1-57E3.1,
RP11-104C4.2, RP11-167P23.2, RP11-179G8.1, RP11-192B18.1, RP11-21C4.5, RP11-272M24.2, RP11-313I2.6, RP11-321E2.11, RP11-323K10.1, RP11-368M16.8, RP11-390F10.3, RP11-408E1.1, RP11-40H19.1, RP11-497J7.1, RP11-541H12.1, RP11-560L11.1, RP11-569H17.1, RP11-56P9.6, RP11-56P9.8, RP11-707M1.9, RP11-93B21.1, RP11-97F8.1, RP13-147D17.1, RP3-437C15.2, RP4-801G22.2,
RP5-926E3.1, RP6-60B16.1, RPEP5, RPS14P7, TRAV8-7, TRIM51CP, UBA52P9, UBE2V1P11, VN1R33P, VN1R68P, RP11-313I2.7, SPANXN2, KRTAP10-12, VDAC1P9, OR52A1, MTND2P18, OR10G6, OR5J1P, PTF1A, RNASE12, RP11-505K1.1, RP11-719N22.1, RP11-813N20.2, RP11-589C21.1, IGLV10-67,
RP11-81B23.1, RP11-80F22.8, RP3-431P23.2, RP11-369J21.11, RP11-228O6.2, RP11-696N14.3, KRTAP9-1, RP11-641A6.8, KCNK18, OR5AQ1P, OR51H1, LL22NC03-24A12.9, AC112220.2, AC135999.2, CRYGEP, CTD-2020P22.1, CYP2C61P, EEF1A1P37, FAM166AP5, FGFR3P1, FTH1P14, GPN3P1, HAUS1P3, HNRNPDLP1, IGLC4
